Transcription factor: TERB1 (telomere repeat binding bouquet formation protein 1)
Species: Homo sapiens
Database: ChEA3 tissue library, skin
Content: genes co-expressed with the factor in samples of this tissue

Co-expressed genes (300):
MRPS17P1, HAMP, BCL2L15, ATP1A4, FRRS1L, RP11-586D19.1, AC110926.4, TCF23, CTRC, NPFFR1, YWHAQP5, AP006285.1, AP006285.2, ABHD1, CEACAM22P, SPIB, TMEM266, AC016712.1, MORN3, ZNF713, SLC26A8, PRR19, IZUMO2, CYP1A2, PSPN,
SCIMP, ZNF556, C5AR2, ASB18, MEFV, CTD-2521M24.4, RP11-270M14.1, TSLIG3C, FCAR, NLRP12, PTGES3L, SAG, STMND1, CA5A, ADGRD2, RPS6P20, PDE4C, KCNG4, OR51E2, CCDC198, CTC-281F24.3, ACBD7, RP11-1016B18.1, DGKB, BEND2,
PLEKHD1, NCMAP, ZNF382, CLNK, TMEM213, RP11-77H9.1, MOBP, ZIM3, VSIG1, ANKRD62, AC019109.1, FFAR4, MYT1L, CRX, ZNF554, RP11-307A17.2, SLC28A2, CTB-134H23.3, SMIM31, CYP3A43, DIRAS2, HMGB1P8, SULT2A1, POLN, KCNK3,
AC073065.3, RASGRP3, LGSN, PDCD6IPP2, RP11-58E21.1, NMNAT1, MTCO1P25, RP11-809N15.3, TPTE2P2, CFAP97D1, ZBTB8B, TLR10, SRARP, RP11-169L17.3, FAM153CP, RP11-339B9.1, RP11-15G8.1, RP11-566K19.12, FCRL2, F2RL3, RP11-44F14.1, WNT9B, NUGGC, BNIP3P28, RP1-217P22.2,
USHBP1, CATSPERG, WDR31, TMEM145, SLC36A2, SVOP, TMPRSS11BNL, RP11-124D2.7, OLA1P2, RP5-1000K24.2, HCAR1, AC156455.2, SLC52A1, RP11-624J6.2, SLC13A5, RHBG, GEMIN6, DNAJC5B, PRR27, C1orf167, ZNF169, CDC20B, DAND5, FAM227A, ARL11,
IL12RB1, RP11-346I3.2, PDZD7, ZNF665, AC009967.3, C2orf81, TMEM105, SCN3B, PTCHD1, CMB9-22P13.1, CFAP74, MTFMT, CYP17A1, HMGB1P39, IZUMO1, CCDC62, TLCD3B, PNLIPRP1, KIF6, AC074019.2, ZNF785, DACT3, AL353898.1, CCNB3P1, MDS2,
PPP5D1P, LINC03042, DFFB, AGXT, ZNF383, KCTD19, LILRA2, ZNF716, ZNF793, ZNF843, CHST6, ZNF835, TTC16, GPR82, HRH4, KCNA7, RP11-804M7.1, SEC14L4, CIBAR1P2, SYT5, PLA2G2C, ZNF674, CABP4, ELOCP33, ADAM29,
ACOXL, FBXL18, CFAP92, RP11-390M11.1, TMEM78, ZNF774, ABCC6, GP2, RP11-229P13.2, KIR3DX1, LRRC36, VENTXP4, RP11-52B19.10, RP11-347C12.3, C2orf92, AARD, ZNF829, ART4, ST18, KLB, GRM6, ATP6V0D2, MSANTD1, FRMPD3, PNLIPP1,
RBM22P2, CHRNA7, AC005281.1, IYD, FAM9C, EXD1, GFI1B, AGBL4, RP11-153I24.5, HAP1, NYAP2, AC005176.2, CHRNB4, LILRA6, LRRC74B, CTCFL, CATIP, CASP16P, NOS2P3, ONECUT3, TRIM73, MKRN9P, AP4S1, ZNF385C, MTND4P30,
SPMIP5, WDR97, SV2C, LRRD1, SLC12A3, FAM186A, RP11-2I17.1, KLF2P4, WBP2NL, RPLP0P2, TBXA2R, CCDC27, RP11-286N22.8, ZBTB8A, RP11-266L9.1, CEP112, RP11-310N16.1, ABCC13, CD300LG, KCNC2, PABIR3, NIBAN3, LY9, PKD1L2, ZNF620,
C5AR1, SPACA6, P2RX5-TAX1BP3, CTC-539A10.7, POU5F1B, ADRA1A, CDH18, CTD-2542C24.2, AL354828.2, NAP1L6P, RP11-208P4.1, A1BG, ZIK1P1, CDH7, MYCBPAP, AC111200.2, LILRB1, RP11-44D5.1, TMEM130, ZNF969P, TRIM58, SLC11A1, SLIRP-OT1, VENTX, CREG2,
NMUR1, CD22, KLHL26, TMEM191C, BRDT, OTUD6A, ACSL6, KCNE1, BCL2L14, RP11-583F2.1, RP11-111M22.2, ADGRG2, ACTG1P9, UPB1, STRC, CTB-167G5.6, TRPM6, PRND, DMBT1L1, IAPP, AMD1P4, RSPH10B2, AC063976.7, CRTAM, RP4-701O16.5
